# spermine catabolic process

Organism: Danio rerio
Source: Gene Ontology annotations
Aspect: biological process
Evidence codes: IBA biological aspect of ancestor

The chemical reactions and pathways resulting in the breakdown of spermine, a polybasic amine found in human sperm, in ribosomes and in some viruses and involved in nucleic acid packaging.

Genes annotated directly (2):
- paox1 (polyamine oxidase (exo-N4-amino) 1): involved in, IBA
- smox (spermine oxidase): involved in, IBA

Identifier: GO:0046208
Synonyms: spermine breakdown; spermine catabolism; spermine degradation
Parent terms: is a polyamine catabolic process; is a spermine metabolic process
